GO term: sphinganine-1-phosphate biosynthetic process
Species: Rattus norvegicus
Database: Gene Ontology annotations
Description: The chemical reactions and pathways resulting in the formation of sphinganine-1-phosphate, the phosphorylated derivative of D-erythro-2-amino-1,3-octadecanediol.
Identifier: GO:0006669
Synonyms: dihydrosphingosine-1-phosphate biosynthesis; dihydrosphingosine-1-phosphate biosynthetic process; sphinganine-1-phosphate anabolism; sphinganine-1-phosphate biosynthesis; sphinganine-1-phosphate formation; sphinganine-1-phosphate synthesis
Parent terms: is a sphinganine-1-phosphate metabolic process; is a phospholipid biosynthetic process; is a sphingolipid biosynthetic process
Aspect: biological process
Evidence codes: ISO sequence orthology

Genes annotated directly (1):
- Sphk2 (sphingosine kinase 2): involved in, ISO
